# NR2C2 (nuclear receptor subfamily 2 group C member 2)

Organism: Homo sapiens
Source: ChEA3 tissue library, osteoblast
Content: genes co-expressed with the factor in samples of this tissue

Co-expressed genes (300):
SMG1, NSD3, CMTR2, PDS5A, SP1, REV1, TARBP1, KMT2A, RAPGEF2, ICE1, SMARCAD1, BRD10, TEAD1, WDR35, AHNAK, INO80, UBE4A, PHIP, ZNF594, SPIN1, VDAC1P8, USP24, RBM12B, NF1, ZBTB14,
BTAF1, ARHGEF12, ZNF518A, PAXBP1, STRN, KIAA0232, MAP3K2, RALGAPB, NIPBL, TNKS2, ZNF318, PIKFYVE, PBRM1, PTAR1, IARS1, TASOR2, ZNF621, CDC42BPA, SPOPL, ZNF354C, SPTAN1, MED13, SPAG9, CASD1, TAOK1,
MAPK1, MTX3, TRAPPC11, ARHGAP32, CAMSAP2, USP34, BAG5, STAG1, NBPF1, HECTD1, TASOR, QKI, DICER1, MIA3, BPTF, MON2, SMCHD1, NKTR, XPO4, AKAP11, ZC3H11A, GAPVD1, LRRC37A16P, RBFOX2, KIDINS220,
KLHDC10, TRAPPC10, RIF1, ETAA1, IQGAP1, KRIT1, DCAF17, SAXO6, HEATR1, LATS1, ZNF12, SETD5, PTPRG, WDFY3, ANKRD18EP, ZKSCAN8, NCOA1, ZYG11B, MYO9A, KMT2C, DYNC1H1, NUFIP2, EP300, ZNF558, DNAJC27,
MKLN1, JAK2, SOS2, ZNF441, MED13L, SON, ATG2B, ESYT2, INO80D, ANKRD50, TBC1D5, SETX, KCTD3, BMPR2, XPOT, PRDM10, CCNT2, TNKS, ANKIB1, WWC2, RFX7, LPGAT1, INPP4A, CGGBP1, MRPS31P5,
ZXDC, YTHDC2, ANKRD17, SIKE1, CTNNA1, NHLRC2, ATXN7, PPM1A, ZFP62, ELK4, ZBTB37, TCF12, NCOA2, SLK, MAP3K7, BICRAL, SCAF11, ZXDB, FOXJ3, ZNF623, MYSM1, ARID2, JMJD1C, UBN2, ASH1L,
ATR, AFF4, HIPK1, FER, RALGAPA1, SH3GL1P1, NSD1, TRAPPC8, JAM3, CEP290, SMAD4, MIB1, SETD2, GABPA, VPS36, CXXC5, EPC2, PIK3R4, ECPAS, TMX3, SRPK2, ZNF507, KLHL9, KAT6A, TTN,
ERCC6L2, ZNF236, TACC1, SCAF8, MARCHF1, PGAP1, ATRN, MTDH, ASXL2, ZFYVE16, ZNF736, ZNF81, ZNF655, MED23, AGO4, FKBP15, UBE3A, PAN3, CLIP1, ZNF148, ARHGAP35, N4BP2, CFAP97, BCLAF1, EPRS1,
CPLANE1, UBR4, KIF27, PDIK1L, ELP1, ALPK2, LINS1, FYRD1, BRAF, ZMYND11, BMS1P4, PCM1, CSDE1, ARHGAP21, KIF1B, ZNF615, NCKAP1, SPIRE1, PCNX1, ANKFY1, SENP6, RBM33, ZNF624, FHIP2A, WASHC4,
SLC25A36, ZNF25, BCAT1, PAXIP1, SEL1L, SLF2, SPG11, PHLPP2, LTN1, UVSSA, ZBTB41, OTUD4, LMTK2, LCA5, ZNF780B, ZFYVE9, ALG10B, GSK3B, ULK2, IBTK, SHPRH, TAF1, PRSS23, MAP1A, GTF2I,
SLC12A2, VPS13D, PEX1, PHF20L1, HEATR5B, ZC2HC1A, SKIC3, ZNF75D, MACF1, FBXL17, PLEKHA8, GPATCH2L, SESTD1, NPIPB4, TET2, DPP8, MAN1A2, TSTD2, ZNF17, TMED10, NCOR1, USP9X, FRS2, DNAJC10, ROCK2,
ZNF800, ATAD2B, WDR11, PDE7A, RBM26, TTBK2, ZMYM4, NOTCH2, FAM13B, PRR14L, RPS6KC1, SNRK, DMXL1, PTPN21, RESF1, FKTN, CLOCK, HMBOX1, PLEKHM3, RP11-113D6.10, ACSL3, EPM2AIP1, ZBTB10, ZNF33A, MPDZ
